ZNF510 (zinc finger protein 510)
Homo sapiens, TransmiR v3, ChIP-seq

Level 1: binding at a predicted promoter (8):
hsa-mir-12136, hsa-mir-1275, hsa-mir-378e, hsa-mir-4485, hsa-mir-4793, hsa-mir-626, hsa-mir-6851, hsa-mir-7-3

Level 2: binding at a promoter supported by high-throughput data (2):
- hsa-mir-2909
- hsa-mir-3680-1
